# ZSCAN18 (zinc finger and SCAN domain containing 18)

Organism: Homo sapiens
Source: ChEA3 tissue library, innate immunity
Content: genes co-expressed with the factor in samples of this tissue

Co-expressed genes (300):
SLC22A17 NLGN2 PALM CNTFR LRRC4B SEPTIN5 TMEM59L BRSK1 CELF3 NNAT NACAD B3GAT1 PIANP PLCG1 SEMA5B CSDC2 CACNG7 TSPAN11 DDR1 B4GALNT4 PCSK1N SOX2 REEP2 MAPK8IP1 APC2
MAGED4 RGMA CNIH2 SBK1 ADGRB2 DCHS1 DTX3 EFS GRIK5 GOLGA2P7 DKK3 ADGRL1 ZNF853 NKAIN1 SPEG CORO2B MTSS2 SALL2 TMEM108 TTYH1 ADAMTS7 L1CAM STMN3 OBSL1 CLSTN3
ATCAY DAB2IP DPYSL4 PCBP4 ADGRG1 CACNG4 BRSK2 KIF1A ARHGAP33 TUBB2A SLIT1 JPH4 RP5-1187M17.10 PDZD4 MEX3A MATCAP1 SEPTIN3 MAPT FAM171A2 RND2 RAB6B ZNF423 MAGED1 CLSTN1 DPYSL5
LLGL1 PTK7 TMEM8B CLIP3 GNG3 CASKIN1 SV2A DUSP26 EFNB3 APBB1 CADM4 GNAO1 CELSR2 PCDHGB6 RAB11FIP3 MLLT11 LMX1B KCNQ2 ATAT1 APLP1 MRC2 UBE2QL1 PLXNB3 NFASC MAST1
DISP3 MEIS3 MAGED4B MCF2L ABCA3 FAM131B SLAIN1 FMN2 CRMP1 TRO IFT140 POU3F3 SORCS2 CTXN1 CDH4 AUTS2 NYAP1 APBA2 ATP1A3 GDAP1L1 KIF3C B4GAT1 CEND1 SEMA6C SYT11
STMN4 PTPRF ITGB4 LINGO1 SNCAIP LYPD1 SYT13 CADM3 TFAP2B OLFM1 MEGF8 NRXN2 KAZN C14orf132 CALB2 NFIX FBLL1 JAM2 NGRN DNALI1 CHST10 DAG1 TAGLN3 SHC2 ARHGEF4
MARCHF4 NDRG4 SGCE ECE1 PSD2 GPC2 MOXD1 TRIM67 BOC BCL9 SCRT1 CSPG5 ARHGEF25 ATP6V1G2 CELSR3 PRR36 ABAT NFATC4 PODXL2 DENND2B ISLR2 ST8SIA2 DOK4 FGF11 DRAXIN
RAB3A MPP2 RUNDC3A PCGF2 LMTK3 RNF157 KIF5A SEMA6D SMIM10L2A SOX12 EVI5L DBN1 P3H4 STX1B ZIC4 DCLK2 MORN4 TUBB3 NSG2 ELMOD1 CASTOR3P PNMA8A MGAT5B NOVA2 PXDNL
SDC3 NCAN CELF5 LRP4 VAT1L DNER CTIF SDK1 PAM BSN TMEM178A IGDCC4 SOBP PSRC1 CRIP2 KLHDC8A ZNF532 IRX2-DT CACNA1H ADD1 BAIAP3 GPRASP2 GAL3ST3 GDI1 SCN3B
VANGL2 TLX3 WNK2 CDH13 SRCIN1 PPP2R2B ADCY5 C1QL1 ARHGAP35 ADCYAP1 PLXNB1 NLGN3 PLEKHG5 FBXL7 AGAP1 DLG5 CSNK1E MAGEL2 RALGPS1 NRCAM LY6H CRB2 SORBS1 PIP4K2B CACHD1
IRX1 FEZ1 FSD1 DLG4 TMEM132C TSPYL4 ZFTA DPYSL3 ENO2 LDB2 GPR173 TUBB2B MIR9-1HG TEAD2 GDPD2 LDOC1 LRRC55 ARK2C SORBS2 RGMB IGFBP2 GAREM2 LHFPL4 PAX3 ZNF521
ADCY2 MDFI STMN2 MMP15 DPP10 ZNF512 SNAP91 FRRS1L CPE CHD3 ZIC1 SEMA4G NCKAP1 TMEM200C PCDHGC4 SPTBN2 RGS8 FHL1 SNPH MID1 BRINP1 PLXNA2 SCHIP1 PRRC2B ARHGAP39
